Medullary Carcinomas
Rattus norvegicus, Rat Genome Database disease ontology annotations

A carcinoma composed mainly of epithelial elements with little or no stroma. Medullary carcinomas of the breast constitute 5%-7% of all mammary carcinomas; medullary carcinomas of the thyroid comprise 3%-10% of all thyroid malignancies. (From Dorland, 27th ed; DeVita Jr et al., Cancer: Principles & Practice of Oncology, 3d ed, p1141; Segen, Dictionary of Modern Medicine, 1992)

Identifier: DOID:9006195
Synonyms: Medullary Carcinoma
Parent terms: is a neuroendocrine carcinoma; is a Ductal, Lobular, and Medullary Neoplasms
Child terms with annotated genes: medullary thyroid carcinoma (5)
Evidence codes: ISO sequence orthology

Genes annotated directly (2):
- Hpgd (15-hydroxyprostaglandin dehydrogenase): ISO from CTD PMID:11352223
- Ret (ret proto-oncogene): ISO from CTD PMID:7915165

Further genes annotated to more specific terms (4):
Esr2, Men1, Ntrk1, Prlr
